# superpathway of inositol phosphate compounds

Organism: Homo sapiens
Source: Harmonizome dataset HumanCyc Pathways
Set type: pathway
Association: protein-pathway associations from curated pathways
Measurement: association by literature curation

Genes (68):
- CDIPT (CDP-diacylglycerol--inositol 3-phosphatidyltransferase)
- FIG4 (FIG4 phosphoinositide 5-phosphatase)
- INPP5A (inositol polyphosphate-5-phosphatase A)
- INPP5B (inositol polyphosphate-5-phosphatase B)
- INPP5D (inositol polyphosphate-5-phosphatase D)
- INPP5J (inositol polyphosphate-5-phosphatase J)
- INPP5K (inositol polyphosphate-5-phosphatase K)
- INPPL1 (inositol polyphosphate phosphatase like 1)
- IP6K1 (inositol hexakisphosphate kinase 1)
- IP6K2 (inositol hexakisphosphate kinase 2)
- IP6K3 (inositol hexakisphosphate kinase 3)
- IPMK (inositol polyphosphate multikinase)
- IPPK (inositol-pentakisphosphate 2-kinase)
- ITPK1 (inositol-tetrakisphosphate 1-kinase)
- ITPKA (inositol-trisphosphate 3-kinase A)
- ITPKB (inositol-trisphosphate 3-kinase B)
- ITPKC (inositol-trisphosphate 3-kinase C)
- MINPP1 (multiple inositol-polyphosphate phosphatase 1)
- MTMR14 (myotubularin related protein 14)
- MTMR3 (myotubularin related protein 3)
- OCRL (OCRL inositol polyphosphate-5-phosphatase)
- PI4K2A (phosphatidylinositol 4-kinase type 2 alpha)
- PI4K2B (phosphatidylinositol 4-kinase type 2 beta)
- PI4KA (phosphatidylinositol 4-kinase alpha)
- PI4KB (phosphatidylinositol 4-kinase beta)
- PIK3C2A (phosphatidylinositol-4-phosphate 3-kinase catalytic subunit type 2 alpha)
- PIK3C2B (phosphatidylinositol-4-phosphate 3-kinase catalytic subunit type 2 beta)
- PIK3C2G (phosphatidylinositol-4-phosphate 3-kinase catalytic subunit type 2 gamma)
- PIK3C3 (phosphatidylinositol 3-kinase catalytic subunit type 3)
- PIK3CA (phosphatidylinositol-4,5-bisphosphate 3-kinase catalytic subunit alpha)
- PIK3CB (phosphatidylinositol-4,5-bisphosphate 3-kinase catalytic subunit beta)
- PIK3CD (phosphatidylinositol-4,5-bisphosphate 3-kinase catalytic subunit delta)
- PIK3CG (phosphatidylinositol-4,5-bisphosphate 3-kinase catalytic subunit gamma)
- PIK3R1 (phosphoinositide-3-kinase regulatory subunit 1)
- PIK3R2 (phosphoinositide-3-kinase regulatory subunit 2)
- PIK3R3 (phosphoinositide-3-kinase regulatory subunit 3)
- PIK3R4 (phosphoinositide-3-kinase regulatory subunit 4)
- PIK3R5 (phosphoinositide-3-kinase regulatory subunit 5)
- PIK3R6 (phosphoinositide-3-kinase regulatory subunit 6)
- PIKFYVE (phosphoinositide kinase, FYVE-type zinc finger containing)
- PIP4K2A (phosphatidylinositol-5-phosphate 4-kinase type 2 alpha)
- PIP4K2B (phosphatidylinositol-5-phosphate 4-kinase type 2 beta)
- PIP4K2C (phosphatidylinositol-5-phosphate 4-kinase type 2 gamma)
- PIP4P1 (phosphatidylinositol-4,5-bisphosphate 4-phosphatase 1)
- PIP4P2 (phosphatidylinositol-4,5-bisphosphate 4-phosphatase 2)
- PIP5K1A (phosphatidylinositol-4-phosphate 5-kinase type 1 alpha)
- PIP5K1B (phosphatidylinositol-4-phosphate 5-kinase type 1 beta)
- PIP5K1C (phosphatidylinositol-4-phosphate 5-kinase type 1 gamma)
- PIP5KL1 (phosphatidylinositol-4-phosphate 5-kinase like 1)
- PLCB1 (phospholipase C beta 1)
- PLCB2 (phospholipase C beta 2)
- PLCB3 (phospholipase C beta 3)
- PLCB4 (phospholipase C beta 4)
- PLCD1 (phospholipase C delta 1)
- PLCD3 (phospholipase C delta 3)
- PLCD4 (phospholipase C delta 4)
- PLCE1 (phospholipase C epsilon 1)
- PLCG1 (phospholipase C gamma 1)
- PLCG2 (phospholipase C gamma 2)
- PLCH1 (phospholipase C eta 1)
- PLCH2 (phospholipase C eta 2)
- PLCZ1 (phospholipase C zeta 1)
- PPIP5K1 (diphosphoinositol pentakisphosphate kinase 1)
- PPIP5K2 (diphosphoinositol pentakisphosphate kinase 2)
- PTEN (phosphatase and tensin homolog)
- SACM1L (SAC1 like phosphatidylinositide phosphatase)
- SYNJ1 (synaptojanin 1)
- SYNJ2 (synaptojanin 2)

Link: http://humancyc.org/HUMAN/NEW-IMAGE?type=PATHWAY&object=PWY-6371
